propionate kinase activity
Escherichia coli K-12, Gene Ontology annotations

Catalysis of the reaction: ATP + propanoate = ADP + propanoyl phosphate.

Identifier: GO:0008980
Synonyms: ATP:propanoate phosphotransferase activity; propanoate kinase activity
Parent terms: is a kinase activity; is a phosphotransferase activity, carboxyl group as acceptor
Aspect: molecular function
Evidence codes: IDA direct assay; IEA electronic annotation

Genes annotated directly (1):
- tdcD (propionate kinase): enables, IDA PMID:9484901; IEA
